Organism: Danio rerio
Source: Alliance of Genome Resources disease annotations
Evidence codes: IEA electronic annotation

Associated genes (1):
- ror1 (receptor tyrosine kinase-like orphan receptor 1): implicated via orthology, IEA based on ROR1 (Hsa)

Disease: autosomal recessive nonsyndromic deafness 108
An autosomal recessive nonsyndromic deafness that has material basis in homozygous mutation in the ROR1 gene on chromosome 1p31.
Identifier: DOID:0080263
Synonyms: autosomal recessive deafness 108; DFNB108; HEARING LOSS, AUTOSOMAL RECESSIVE 108; ROR1-RELATED CONDITION
Parent terms: is a autosomal recessive nonsyndromic deafness
